NUP160 (Homo sapiens): relations recorded in curated interaction databases

NUP160 interacts with ACE2 (BioGRID) [PMID 36057605]; AHCTF1 (IntAct/BioGRID) [PMID 17098863, 22955883, 24315095, 24509916, 24927568]; ANKRD55 (BioGRID) [PMID 31620119]; ANLN (BioGRID) [PMID 31586073]; ARL1 (BioGRID) [PMID 35844135]; ATG16L1 (BioGRID) [PMID 37689310]; B9D2 (IntAct/BioGRID) [PMID 26638075]; BICD2 (BioGRID) [PMID 35831314]; BIRC3 (BioGRID) [PMID 30948266]; BRCA1 (BioGRID) [PMID 26831064]; BTNL9 (BioGRID) [PMID 33961781]; C9orf78 (BioGRID) [PMID 35241646]; CA14 (BioGRID) [PMID 26186194, 33961781]; CANX (IntAct/BioGRID) [PMID 29568061]; CBR1 (DIP) [PMID 21209336]; CCNF (BioGRID) [PMID 33729478, 36114006]; CD40 (BioGRID) [PMID 33961781]; CD70 (IntAct/BioGRID) [PMID 28514442, 33961781]; CENPA (BioGRID) [PMID 34079125]; CETN2 (BioGRID) [PMID 18172010]; CFTR (IntAct) [PMID 36012204]; CHMP4C (BioGRID) [PMID 31586073]; CIC (BioGRID) [PMID 29844126]; CIT (BioGRID) [PMID 31586073]; CLSTN2 (BioGRID) [PMID 33961781].
NUP160 interacts with COMTD1 (BioGRID) [PMID 33961781]; CSE1L (DIP) [PMID 21209336]; CTDSPL2 (BioGRID) [PMID 26674342]; CTU1 (DIP) [PMID 21209336]; CUL3 (IntAct/BioGRID) [PMID 21145461, 35563538]; CUL4B (BioGRID) [PMID 24292684]; CUL7 (BioGRID) [PMID 24711643]; DDX6 (DIP) [PMID 21209336]; DERL1 (BioGRID) [PMID 34079125]; DISC1 (IntAct/BioGRID) [PMID 17043677, 31413325]; DTX2 (BioGRID) [PMID 35198878]; DUSP26 (BioGRID) [PMID 28675297]; DYRK2 (IntAct) [PMID 32707033]; EED (BioGRID) [PMID 24457600]; EEIG1 (BioGRID) [PMID 24927568]; EGLN3 (BioGRID) [PMID 26972000]; EIF5A (BioGRID) [PMID 35831314]; ELOVL5 (BioGRID) [PMID 34079125]; ELP1 (DIP) [PMID 21209336]; EMD (BioGRID) [PMID 34079125]; ESR2 (BioGRID) [PMID 29509190]; ESRRG (IntAct/BioGRID) [PMID 25416956]; EXD2 (BioGRID) [PMID 32877691]; EXOSC1 (BIND/IntAct/BioGRID/HPRD) [PMID 15231747]; EZH2 (BioGRID) [PMID 27634302, 36517590].
NUP160 interacts with FKBP5 (BioGRID) [PMID 35271311]; FKBP8 (BioGRID) [PMID 32877691]; FOXB1 (IntAct/BioGRID) [PMID 25609649]; FOXI2 (IntAct/BioGRID) [PMID 25609649]; FOXP3 (IntAct/BioGRID) [PMID 25609649]; FOXQ1 (IntAct/BioGRID) [PMID 25609649]; G3BP1 (IntAct) [PMID 34901782]; GAN (BioGRID) [PMID 26460568]; GATA4 (BioGRID) [PMID 35182466]; HSD17B11 (BioGRID) [PMID 34079125]; HSD3B7 (BioGRID) [PMID 34079125]; HSPA8 (BioGRID) [PMID 32687490]; IFI16 (BioGRID) [PMID 25693804]; KPNB1 (IntAct/BioGRID) [PMID 26496610]; KRT18 (BioGRID) [PMID 34079125]; LATS2 (BioGRID) [PMID 24255178]; LEMD3 (BioGRID) [PMID 24927568]; LGALS9 (BioGRID) [PMID 31995728]; LINC00528 (BioGRID) [PMID 24927568]; LMNA (IntAct/BioGRID) [PMID 29568061]; LMNB1 (BioGRID) [PMID 34079125, 35271311]; LRRK2 (IntAct) [PMID 24725412, 31046837]; MAGED1 (IntAct/BioGRID) [PMID 17353931]; MAPRE1 (BioGRID) [PMID 35271311]; MECOM (BioGRID) [PMID 23858473, 30462309].
NUP160 interacts with MICA (BioGRID) [PMID 33961781]; MLNR (BioGRID) [PMID 33961781]; MOCS3 (DIP) [PMID 21209336]; MYC (BioGRID) [PMID 29467282]; NKX2-1 (BioGRID) [PMID 28192407]; NR2C2 (BioGRID) [PMID 30463901]; NSUN2 (DIP) [PMID 21209336]; NTRK1 (BioGRID) [PMID 25921289]; NUMA1 (BioGRID) [PMID 35271311]; NUP107 (IntAct/BioGRID/HPRD) [PMID 11564755, 15146057, 17360435, 20676042, 24315095, 24927568 and 2 more]; NUP133 (IntAct/BioGRID/HPRD) [PMID 11564755, 24315095, 26344197, 33961781, 35831314]; NUP153 (IntAct/BioGRID) [PMID 24927568, 26496610, 35831314]; NUP155 (IntAct/BioGRID) [PMID 24315095, 34079125]; NUP188 (IntAct) [PMID 24315095]; NUP205 (IntAct/BioGRID) [PMID 24315095, 35831314]; NUP35 (IntAct/BioGRID) [PMID 24315095, 32344865]; NUP37 (IntAct/BioGRID) [PMID 22955883, 24315095, 24981860, 35831314]; NUP43 (IntAct/BioGRID) [PMID 15146057, 24315095, 24927568, 26186194, 28514442, 32344865 and 2 more]; NUP50 (BioGRID) [PMID 24927568]; NUP62 (IntAct/BioGRID) [PMID 24315095, 35831314]; NUP85 (IntAct/BioGRID) [PMID 24315095, 24927568, 26344197, 30179222, 35831314]; NUP88 (IntAct/BioGRID) [PMID 24315095, 35831314]; NUP93 (IntAct/BioGRID) [PMID 24315095, 35831314]; NUP98 (BioGRID/HPRD) [PMID 11564755, 24927568, 35831314]; NUPR1 (BioGRID) [PMID 32780723].
NUP160 interacts with NXF1 (DIP) [PMID 21209336]; OBSL1 (BioGRID) [PMID 24711643]; OTULINL (BioGRID) [PMID 31056421]; PACC1 (IntAct/BioGRID) [PMID 28514442]; PGRMC2 (BioGRID) [PMID 24927568]; PLD6 (BioGRID) [PMID 35007762]; PLEKHA4 (BioGRID) [PMID 31091453]; PNKD (BioGRID) [PMID 26186194]; POM121 (IntAct/BioGRID) [PMID 24315095, 24927568]; POM121C (BioGRID) [PMID 24927568]; PPP2R5E (BioGRID) [PMID 35831314]; PRC1 (BioGRID) [PMID 31586073]; PTPMT1 (BioGRID) [PMID 28675297]; PTPN1 (BioGRID) [PMID 32877691]; RAB35 (BioGRID) [PMID 34079125]; RAC1 (IntAct/BioGRID) [PMID 31980649]; RAE1 (BioGRID) [PMID 35831314]; RAF1 (IntAct/BioGRID) [PMID 27173435]; RANBP1 (BioGRID) [PMID 35271311]; RANBP2 (IntAct/BioGRID) [PMID 24315095, 24927568, 35831314]; RANGAP1 (DIP) [PMID 21209336]; RCHY1 (BioGRID) [PMID 34091597]; RECQL4 (BioGRID) [PMID 29229926]; RGPD1 (BioGRID) [PMID 33961781]; RGPD2 (BioGRID) [PMID 33961781].
NUP160 interacts with RHOB (BioGRID) [PMID 34079125]; RMC1 (IntAct/BioGRID) [PMID 33144569]; RNF20 (DIP) [PMID 21209336]; RNF4 (BioGRID) [PMID 29180619]; RNF43 (BioGRID) [PMID 35676246]; RPL26L1 (BioGRID) [PMID 24927568]; RPN1 (BioGRID) [PMID 34079125]; RPN2 (BioGRID) [PMID 34079125]; RRP1B (IntAct) [PMID 20926688]; SAR1A (BioGRID) [PMID 35844135]; SART3 (BioGRID) [PMID 24984263]; SCN2B (BioGRID) [PMID 26186194]; SEC13 (IntAct/BioGRID) [PMID 15146057, 24315095, 26186194, 28514442, 33961781, 35271311 and 1 more]; SEC61B (BioGRID) [PMID 34079125]; SEC62 (BioGRID) [PMID 34079125]; SEH1L (IntAct/BioGRID) [PMID 22863883, 24315095, 26496610, 35831314]; SERBP1 (DIP) [PMID 21209336]; SIGLECL1 (IntAct/BioGRID) [PMID 28514442, 33961781]; SIRT6 (BioGRID) [PMID 34244565]; SIRT7 (BioGRID) [PMID 22586326]; SLC25A46 (BioGRID) [PMID 32877691]; SLFN11 (BioGRID) [PMID 33536335]; SNRK (IntAct/BioGRID) [PMID 32707033]; SPAST (BioGRID) [PMID 33961781]; SPN (BioGRID) [PMID 33961781].
NUP160 interacts with SRSF11 (BioGRID) [PMID 35831314]; SSR1 (BioGRID) [PMID 34079125]; STIP1 (BioGRID) [PMID 33239621]; STX5 (BioGRID) [PMID 24927568]; SUMO2 (BioGRID) [PMID 32786267]; TACSTD2 (BioGRID) [PMID 33961781]; TIPARP (BioGRID) [PMID 35439318]; TMPO (BioGRID) [PMID 24927568]; TMT1A (BioGRID) [PMID 34079125]; TNIP2 (BioGRID) [PMID 27609421]; TOLLIP (BioGRID) [PMID 33545068]; TOMM20 (IntAct/BioGRID) [PMID 29568061]; TP53 (BioGRID) [PMID 32807901]; TPR (BioGRID) [PMID 35831314]; TPST2 (BioGRID) [PMID 33961781]; TRIM28 (BioGRID) [PMID 29955894]; TRIM67 (BioGRID) [PMID 36215168]; UBE2I (IntAct/BioGRID) [PMID 26496610]; URM1 (IntAct/DIP) [PMID 21209336]; USP12 (IntAct/BioGRID) [PMID 19615732]; USP14 (BioGRID) [PMID 30425250]; USP15 (DIP) [PMID 21209336]; USP19 (IntAct/BioGRID) [PMID 19615732]; USP47 (DIP) [PMID 21209336]; UVRAG (IntAct) [PMID 20562859].
NUP160 interacts with UXS1 (IntAct/BioGRID) [PMID 28514442, 33961781]; VASN (IntAct/BioGRID) [PMID 28514442, 33961781]; VASP (BioGRID) [PMID 24927568]; VIRMA (BioGRID) [PMID 29507755]; WDR5 (BioGRID) [PMID 37689310]; WEE1 (BioGRID) [PMID 24927568]; WEE2-AS1 (BioGRID) [PMID 36168628]; XPO7 (BioGRID) [PMID 35831314]; XPOT (BioGRID) [PMID 35831314]; ZNF746 (BioGRID) [PMID 25315684]; ZNF785 (IntAct/BioGRID) [PMID 28514442, 33961781]; ZRANB1 (BioGRID) [PMID 33853758, 35944360].
NUP160 is in a complex with AAAS (IntAct) [PMID 12791264, 14681455, 23090414, 24315095, 26416747, 27016207 and 3 more]; AHCTF1 (IntAct) [PMID 12791264, 14681455, 23090414, 24315095, 26416747, 27016207 and 3 more]; GLE1 (IntAct) [PMID 12791264, 14681455, 23090414, 24315095, 26416747, 27016207 and 3 more]; NDC1 (IntAct) [PMID 12791264, 14681455, 23090414, 24315095, 26416747, 27016207 and 3 more]; NUP107 (IntAct/CORUM) [PMID 11564755, 12791264, 14681455, 15146057, 23090414, 24315095 and 5 more]; NUP133 (IntAct/CORUM) [PMID 11564755, 12791264, 14681455, 15146057, 23090414, 24315095 and 5 more]; NUP153 (IntAct) [PMID 12791264, 14681455, 23090414, 24315095, 26416747, 27016207 and 3 more]; NUP155 (IntAct) [PMID 12791264, 14681455, 23090414, 24315095, 26416747, 27016207 and 3 more]; NUP188 (IntAct) [PMID 12791264, 14681455, 23090414, 24315095, 26416747, 27016207 and 3 more]; NUP205 (IntAct) [PMID 12791264, 14681455, 23090414, 24315095, 26416747, 27016207 and 3 more]; NUP210 (IntAct) [PMID 12791264, 14681455, 23090414, 24315095, 26416747, 27016207 and 3 more]; NUP214 (IntAct) [PMID 12791264, 14681455, 23090414, 24315095, 26416747, 27016207 and 3 more]; NUP35 (IntAct) [PMID 12791264, 14681455, 23090414, 24315095, 26416747, 27016207 and 3 more]; NUP37 (IntAct/CORUM) [PMID 12791264, 14681455, 15146057, 23090414, 24315095, 26416747 and 4 more]; NUP42 (IntAct) [PMID 12791264, 14681455, 23090414, 24315095, 26416747, 27016207 and 3 more]; NUP43 (IntAct/CORUM) [PMID 12791264, 14681455, 15146057, 23090414, 24315095, 26416747 and 4 more]; NUP50 (IntAct) [PMID 12791264, 14681455, 23090414, 24315095, 26416747, 27016207 and 3 more]; NUP54 (IntAct) [PMID 12791264, 14681455, 23090414, 24315095, 26416747, 27016207 and 3 more]; NUP58 (IntAct) [PMID 12791264, 14681455, 23090414, 24315095, 26416747, 27016207 and 3 more]; NUP62 (IntAct) [PMID 12791264, 14681455, 23090414, 24315095, 26416747, 27016207 and 3 more]; NUP85 (IntAct/CORUM) [PMID 12791264, 14681455, 15146057, 23090414, 24315095, 26416747 and 4 more]; NUP88 (IntAct) [PMID 12791264, 14681455, 23090414, 24315095, 26416747, 27016207 and 3 more]; NUP93 (IntAct) [PMID 12791264, 14681455, 23090414, 24315095, 26416747, 27016207 and 3 more]; NUP98 (CORUM) [PMID 11564755, 15146057]; POM121 (IntAct) [PMID 12791264, 14681455, 23090414, 24315095, 26416747, 27016207 and 3 more].
NUP160 is in a complex with RAE1 (IntAct) [PMID 12791264, 14681455, 23090414, 24315095, 26416747, 27016207 and 3 more]; RANBP2 (IntAct) [PMID 12791264, 14681455, 23090414, 24315095, 26416747, 27016207 and 3 more]; SEC13 (IntAct/CORUM) [PMID 12791264, 14681455, 15146057, 23090414, 24315095, 26416747 and 4 more]; SEH1L (IntAct/CORUM) [PMID 12791264, 14681455, 15146057, 23090414, 24315095, 26416747 and 4 more]; TPR (IntAct) [PMID 12791264, 14681455, 23090414, 24315095, 26416747, 27016207 and 3 more].